# ubiquitin-like protein conjugating enzyme binding (GO:0044390)

Organism: Caenorhabditis elegans
Source: WormEnrichr library Coexpression Predicted GO Molecular Function 2018
Set type: genes predicted for the term from their co-expression with genes already linked to it

Genes (35):
- cdk-1 (Cyclin-dependent kinase 1)
- sut-6 (FHA domain-containing protein)
- pcn-1 (Proliferating cell nuclear antigen)
- rad-51 (DNA repair protein RAD51 homolog)
- let-49 (Mediator of RNA polymerase II transcription subunit 7)
- pig-1 (Maternal embryonic leucine zipper kinase)
- pbs-7 (Proteasome subunit beta)
- tbp-1 (TATA-box-binding protein)
- dscc-1 (Sister chromatid cohesion protein DCC1)
- ska-1 (SKA complex subunit 1)
- T07F8.4 (ELM2 domain-containing protein)
- rpb-3 (DNA-directed RNA polymerase RpoA/D/Rpb3-type domain-containing protein)
- mdt-20 (Mediator of RNA polymerase II transcription subunit 20)
- pmlr-1 (FHA domain-containing protein)
- zen-4 (Kinesin-like protein)
- mei-1 (Meiotic spindle formation protein mei-1)
- C01G5.5 (NADP-dependent oxidoreductase domain-containing protein)
- tdp-1 (Tar DNA-binding protein homolog 1)
- cyb-2.2 (Cyclin N-terminal domain-containing protein)
- pos-1 (RNA-binding protein pos-1)
- inx-22 (Innexin)
- tsp-12 (Tetraspanin-12)
- lin-54 (CRC domain-containing protein;Protein lin-54)
- ssup-72 (RNA polymerase II subunit A C-terminal domain phosphatase ssup-72)
- bath-42 (BTB and MATH domain-containing protein 42)
- npp-19 (Nucleoporin NUP35)
- tbg-1 (Tubulin gamma chain)
- dut-1 (dUTP diphosphatase)
- csn-5 (COP9 signalosome complex subunit 5)
- fsn-1 (F-box/SPRY domain-containing protein 1)
- gtf-2E1 (HTH TFE/IIEalpha-type domain-containing protein)
- tdpt-1 (5'-tyrosyl-DNA phosphodiesterase)
- R02D3.8 (Exonuclease domain-containing protein)
- rpa-2 (Replication protein A C-terminal domain-containing protein)
- air-1 (Aurora kinase)
